Organism: Homo sapiens
Source: miEAA, NPInter precursor

microRNAs (3):
- hsa-mir-6766
- hsa-mir-99a
- hsa-mir-99b

microRNA set: U2SURP
